Disease: multiple mitochondrial dysfunctions syndrome 1
Species: Homo sapiens
Database: GenCC gene-disease validity submissions
Identifier: MONDO:0011582

Genes (1):
- NFU1 (NFU1 iron-sulfur cluster scaffold): strong (autosomal recessive, Genomics England PanelApp); strong (autosomal recessive, Labcorp Genetics (formerly Invitae)) PMID:121412 PMID:21944046; supportive (autosomal recessive, Orphanet) PMID:24334290 PMID:24777537; definitive (autosomal recessive, G2P) PMID:11156534 PMID:22077971; 1 more
